RNA polymerase II core complex assembly
Schizosaccharomyces pombe, Gene Ontology annotations

The aggregation, arrangement and bonding together of a set of components to form the eukaryotic RNA polymerase II core complex.

Identifier: GO:1990114
Synonyms: DNA-directed RNA polymerase II, core complex assembly
Parent terms: is a protein-containing complex assembly
Aspect: biological process
Evidence codes: IBA biological aspect of ancestor; ISO sequence orthology; ISS sequence or structural similarity

Genes annotated directly (3):
- npa3 (GTPase npa3): involved in, ISS
- pfd5 (prefoldin subunit 5): involved in, IBA
- uri1 (prefoldin-like protein): involved in, ISO
